GO term: cellular response to fatty acid
Species: Danio rerio
Database: Gene Ontology annotations
Description: Any process that results in a change in state or activity of a cell (in terms of movement, secretion, enzyme production, gene expression, etc.) as a result of a fatty acid stimulus.
Identifier: GO:0071398
Parent terms: is a response to fatty acid; is a cellular response to lipid; is a cellular response to oxygen-containing compound
Aspect: biological process
Evidence codes: IBA biological aspect of ancestor

Genes annotated directly (3):
- si:ch73-90p23.1 (si:ch73-90p23.1): involved in, IBA
- si:ch211-231m23.4 (si:ch211-231m23.4): involved in, IBA
- si:dkey-211g8.6 (si:dkey-211g8.6): involved in, IBA
